Phenotype: Myelofibrosis
Organism: Homo sapiens
Source: Human Phenotype Ontology gene annotations
Replacement of bone marrow by fibrous tissue.
Identifier: HP:0011974
Parent terms: is a Abnormality of multiple cell lineages in the bone marrow

Genes with this phenotype in their diseases (16):
- SLCO2A1 (solute carrier organic anion transporter family member 2A1): Pachydermoperiostosis (ORPHA:2796, occasional)
- SHOC2 (SHOC2 leucine rich repeat scaffold protein): Noonan syndrome-like disorder with loose anagen hair 1 (OMIM:607721, 1/5)
- GFI1B (growth factor independent 1B transcriptional repressor): platelet-type bleeding disorder 17 (OMIM:187900, 1/1)
- JAK2 (Janus kinase 2): myelofibrosis (OMIM:254450, 2/2); Essential thrombocythemia (ORPHA:3318, occasional); Polycythemia vera (ORPHA:729, very frequent)
- RBSN (rabenosyn, RAB effector): congenital myelofibrosis with anemia, neutropenia, developmental delay, and ocular abnormalities (OMIM:620939, 1/2)
- TET2 (tet methylcytosine dioxygenase 2): Essential thrombocythemia (ORPHA:3318, occasional)
- MPIG6B (megakaryocyte and platelet inhibitory receptor G6b): thrombocytopenia, anemia, and myelofibrosis (OMIM:617441, 4/4)
- SH2B3 (SH2B adaptor protein 3): myelofibrosis (OMIM:254450, 2/2); Essential thrombocythemia (ORPHA:3318, occasional)
- CALR (calreticulin): myelofibrosis (OMIM:254450, 2/2); Essential thrombocythemia (ORPHA:3318, occasional)
- TBXAS1 (thromboxane A synthase 1): ghosal hematodiaphyseal dysplasia (OMIM:231095, 3/3)
- MPL (MPL proto-oncogene, thrombopoietin receptor): myelofibrosis (OMIM:254450, 2/2); Essential thrombocythemia (ORPHA:3318, occasional)
- SRC (SRC proto-oncogene, non-receptor tyrosine kinase): thrombocytopenia 6 (OMIM:616937)
- TLR8 (toll like receptor 8): immunodeficiency 98 with autoinflammation, X-linked (OMIM:301078, 1/6)
- NBEAL2 (neurobeachin like 2): gray platelet syndrome (OMIM:139090)
- TP53 (tumor protein p53): Essential thrombocythemia (ORPHA:3318, occasional)
- HPGD (15-hydroxyprostaglandin dehydrogenase): Pachydermoperiostosis (ORPHA:2796, occasional)

Genes in whose patients this phenotype was looked for and not seen (1):
- COPZ1 (coat protein complex I subunit zeta 1): severe congenital neutropenia 12 (OMIM:621439, 0/1)
